Gene list: hsa-miR-668
Species: Homo sapiens
Database: Harmonizome dataset TargetScan Predicted Nonconserved microRNA Targets
Description: microRNA 668. microRNAs (miRNAs) are short (20-24 nt) non-coding RNAs that are involved in post-transcriptional regulation of gene expression in multicellular organisms by affecting both the stability and translation of mRNAs. miRNAs are transcribed by RNA polymerase II as part of capped and polyadenylated primary transcripts (pri-miRNAs) that can be either protein-coding or non-coding. The primary transcript is cleaved by the Drosha ribonuclease III enzyme to produce an approximately 70-nt stem-loop precursor miRNA (pre-miRNA), which is further cleaved by the cytoplasmic Dicer ribonuclease to generate the mature miRNA and antisense miRNA star (miRNA*) products. The mature miRNA is incorporated into a RNA-induced silencing complex (RISC), which recognizes target mRNAs through imperfect base pairing with the miRNA and most commonly results in translational inhibition or destabilization of the target mRNA. The RefSeq represents the predicted microRNA stem-loop. [provided by RefSeq, Sep 2009] (NCBI Entrez Gene Database, 768214)
Link: http://www.targetscan.org/cgi-bin/targetscan/vert_70/targetscan.cgi?mirg=hsa-miR-668
Set type: microRNA
Association: target gene-microRNA associations predicted using nonconserved miRNA seed sequences
Measurement: association by computational motif search

Genes (350):
CNOT4, DFFA, GSTA4, LRRC57, PLA2G12B, COPA, RWDD4, FGFBP2, DNAH12, PRKCB, ZNF280D, CCDC15, GLCCI1, DGCR2, GOLGA4, C11orf16, MARCHF9, SLC6A19, FAT2, TIMM29, SESTD1, ZNF549, DZIP3, PER3, NFX1,
LRRC75B, PLA2G2D, MT1M, RGSL1, GPR155, TMPRSS11BNL, SZT2, SUV39H2, GCDH, SETBP1, GPNMB, ABCD2, SLC38A10, EFEMP1, PVRIG, MFHAS1, PIK3IP1, ACTR3B, SIGLEC6, AMELX, TEC, PARP16, ASXL1, CRX, IGF1,
GNRHR, ZNF517, ZSCAN26, USHBP1, RBMX, B4GALT1, DUS2, SMO, CYP1A2, FKTN, H3-5, HDAC8, PTGR3, TM4SF1, HHAT, GLOD4, SNCG, ITGB7, MASP2, LPCAT2, SLC17A7, DHRS13, ZSCAN31, TMEM229A, ADORA2A,
ADGRG3, CDADC1, ZMYM4, B9D2, DUSP18, GPR153, RSL24D1, MOG, CCDC125, LSM14B, SMAD3, PANK1, HGF, WFS1, SEC16B, ZNF536, BCL2, MECR, SGCD, MRTO4, BMS1, TMEM217, TBC1D8, KIF2C, NWD1,
ARRB2, DIP2B, KATNIP, TSC22D1, RPAIN, KREMEN1, RNF187, GUCA1A, CTDNEP1, PTPRU, EXOC4, HYI, E2F6, PROCR, NPHS1, VPS4A, BCLAF3, RPUSD4, KLK3, KIF1C, CDK9, DPH6, GTF2E1, ZNF705D, BASP1,
FAM131A, GALNT2, CEP126, NXF2, NALCN, RBM12B, RAVER2, VENTX, ZNF317, CWC25, BPNT1, PHKG2, FCRL1, NPFFR2, SOX10, RAD51B, YOD1, ZCCHC18, DMP1, PPP2R5C, SKAP2, TRMT9B, DNAJC30, NXF2B, GHR,
LYSMD4, NFATC2IP, ACVRL1, SMARCAD1, RFT1, TMEM92, ACP7, MCMDC2, DGKG, LDHAL6A, GNAO1, PTGFRN, PDZD2, POLR1D, CD5, ZNF230, FIBIN, PDE7A, LOC643802, PLOD1, UBAC2, MXI1, NSG2, PDGFA, ZNF701,
GRIP2, AP5B1, MPHOSPH8, ZC3HC1, VSTM4, AFDN, SANBR, SLC25A16, DTL, GCC1, CCNDBP1, HNF4A, STK38L, CCDC112, MICALL1, SPG7, DLD, CNDP2, TRIM7, HTR1D, C7orf33, LANCL1, SNU13, NRG2, ARVCF,
PGGT1B, RXRA, BRPF3, DEF8, MTG2, ZNF226, AP3M2, CCN2, LPAR1, GPR156, DPY19L3, TMEM237, MRPL17, KCNAB2, TYSND1, SYNPO, ZNF20, TMEM130, KLHL12, RAB11FIP2, FAM110C, DNALI1, ABHD5, MPO, CAND1,
PCDH9, CCDC83, DENND6A, TRIB1, MT1A, IFNGR1, TMBIM6, CAMK2D, RPTOR, ABL1, SMIM8, IL36G, ZFP1, SERPINB9, PML, CCL22, ZNF140, PEG10, CLASP2, ERAP1, PCSK2, LDB3, SMAD5, SDC2, ITGA6,
NCEH1, NTRK2, PPIL2, ICE1, MT1G, CCDC25, VSX1, CXCL12, SP4, CCDC124, H2BW2, DOK4, C3orf62, USP9Y, VANGL1, ZBTB43, PITRM1, CIITA, DST, PWP1, ZNF519, PASK, GDPD4, ZNF200, WDR88,
MARCHF6, STK24, PRPSAP2, PRDX3, STIL, XYLB, UACA, ARC, FGFBP3, SMIM43, MAP2K4, NCAM2, GIGYF2, SAMTOR, CABP4, SLC6A14, PON2, NEMP1, SYNE2, MCTP2, NAV3, CNPY4, FSTL4, SIK1, CASQ2,
HNRNPUL1, OPN3, INSC, CD28, RNF207, PRMT6, BDH1, ATXN2L, TIGIT, MED4, SKAP1, ANO3, C7, ARGLU1, GNA13, WDPCP, RHOBTB3, ITPKC, KIAA0319L, RAD21, PTGIS, UBIAD1, TAT, SLC37A1, TMEM167A,
PPM1M, HEPHL1, GAGE1, TUFT1, MS4A1, ANKRD36B, PTPRT, SERPINB3, ARHGEF10, MED13L, CD96, CHST15, DCP2, OSBPL10, SLC25A24, RABIF, HECA, PPEF1, EMC8, ERCC1, OCLM, MXRA5, PEX11A, DRC8, TMOD2
